Gene set: MP:0008734 decreased susceptibility to endotoxin shock
Species: Mus musculus
Database: Enrichr library MGI Mammalian Phenotype 2017
Set type: genes associated with a phenotype

Genes (57):
- Litaf (LPS-induced TN factor)
- Ube2n (ubiquitin-conjugating enzyme E2N)
- Bid (BH3 interacting domain death agonist)
- Apcs (amyloid P component, serum)
- Icam1 (intercellular adhesion molecule 1)
- Stat1 (signal transducer and activator of transcription 1)
- Ikbkg (inhibitor of kappaB kinase gamma)
- Il18 (interleukin 18)
- Nlrp10 (NLR family, pyrin domain containing 10)
- Il33 (interleukin 33)
- Birc3 (baculoviral IAP repeat-containing 3)
- Cd14 (CD14 antigen)
- Ptgs2 (prostaglandin-endoperoxide synthase 2)
- Casp4 (caspase 4, apoptosis-related cysteine peptidase)
- F2r (coagulation factor II thrombin receptor)
- F3 (coagulation factor III, tissue factor)
- Enpp2 (ectonucleotide pyrophosphatase/phosphodiesterase 2)
- Tlr4 (toll-like receptor 4)
- Sphk1 (sphingosine kinase 1)
- Cebpb (CCAAT/enhancer binding protein beta)
- Pycard (PYD and CARD domain containing)
- Cckbr (cholecystokinin B receptor)
- Nfkbib (nuclear factor of kappa light polypeptide gene enhancer in B cells inhibitor, beta)
- Map3k8 (mitogen-activated protein kinase kinase kinase 8)
- Mif (macrophage migration inhibitory factor (glycosylation-inhibiting factor))
- Tgm2 (transglutaminase 2, C polypeptide)
- Lta (lymphotoxin A)
- Mapkapk2 (MAP kinase-activated protein kinase 2)
- Il13ra2 (interleukin 13 receptor, alpha 2)
- Nsmaf (neutral sphingomyelinase (N-SMase) activation associated factor)
- Ly96 (lymphocyte antigen 96)
- S1pr3 (sphingosine-1-phosphate receptor 3)
- Nlrp3 (NLR family, pyrin domain containing 3)
- S100a9 (S100 calcium binding protein A9 (calgranulin B))
- Tnfrsf1a (tumor necrosis factor receptor superfamily, member 1a)
- F2rl1 (F2R like trypsin receptor 1)
- Peli1 (pellino 1)
- Irak2 (interleukin-1 receptor-associated kinase 2)
- Trpv1 (transient receptor potential cation channel, subfamily V, member 1)
- Gca (grancalcin)
- Clic4 (chloride intracellular channel 4)
- Terf2ip (telomeric repeat binding factor 2, interacting protein)
- F2 (coagulation factor II)
- Ticam1 (TIR domain containing adaptor molecule 1)
- Ccr4 (C-C motif chemokine receptor 4)
- Itgal (integrin alpha L)
- Cav1 (caveolin 1, caveolae protein)
- Ifngr1 (interferon gamma receptor 1)
- Cxcl5 (C-X-C motif chemokine ligand 5)
- Pla2r1 (phospholipase A2 receptor 1)
- Bdkrb1 (bradykinin receptor, beta 1)
- Serpine1 (serine (or cysteine) peptidase inhibitor, clade E, member 1)
- Ccr5 (C-C motif chemokine receptor 5)
- Nr1h3 (nuclear receptor subfamily 1, group H, member 3)
- Irak4 (interleukin-1 receptor-associated kinase 4)
- Nos2 (nitric oxide synthase 2, inducible)
- Parp1 (poly (ADP-ribose) polymerase family, member 1)
